protein localization to endoplasmic reticulum
Macaca mulatta, Gene Ontology annotations

A process in which a protein is transported to, or maintained in, a location within the endoplasmic reticulum.

Identifier: GO:0070972
Synonyms: protein localisation in endoplasmic reticulum; protein localization in endoplasmic reticulum; protein localization in ER
Parent terms: is a protein localization to organelle
Child terms with annotated genes: maintenance of protein localization in endoplasmic reticulum (9)
Aspect: biological process
Evidence codes: IEA electronic annotation

Genes annotated directly: involved in, IEA (7):
ANK2, DDRGK1, GABARAPL2, PPP1R15A, STING1, VAPA, YWHAE

Further genes annotated to more specific terms (9):
- INSIG1 (insulin induced gene 1)
- KDELR2 (KDEL endoplasmic reticulum protein retention receptor 2)
- ERLEC1 (endoplasmic reticulum lectin 1)
- INSIG2 (insulin induced gene 2)
- OS9 (OS9 endoplasmic reticulum lectin)
- RER1 (retention in endoplasmic reticulum sorting receptor 1)
- HSPA5 (heat shock protein family A (Hsp70) member 5)
- KDELR3 (KDEL endoplasmic reticulum protein retention receptor 3)
- KDELR1 (KDEL endoplasmic reticulum protein retention receptor 1)
